Gene set: Gastrointestinal Microbiome
Species: Homo sapiens
Database: Enrichr library PhenGenI Association 2021
Set type: genes mapped to variants associated with a trait
Resource: https://www.ncbi.nlm.nih.gov/gap/phegeni

Genes (273):
RNU6-26P, TEKT5, RBM8B, RPL7AP61, ATP5PO, LDLRAD4, RPL21P93, PLSCR5, TRA2B, PI4KB, SEMA5A, CNR1, RPLP0P6, RAB9BP1, DGKG, SHROOM3, RPS29P6, NEK10, RPL7AP28, SNX19, PIP5K1B, PLEKHA5, CEND1P1, DDX18P2, TMCO5A,
RPL34-DT, FAM86FP, RPS15P8, PDK1P1, DYRK1A, RPS12P10, RNA5SP93, ZFPM2, TARDBPP2, RPS3AP6, LIN28AP3, RNF145, TSPAN8, TSEN2, PINX1, SLC9A2, SLC19A3, SH3PXD2B, NLRP1, TMEM68, NELL2, CNTN6, OXSR1, PSMA6P4, TCP10L3,
LYZL1, RPS14P9, KSR2, PLTP, PDGFRL, GAPDHP56, LINGO2, HIVEP3, SORCS2, NAPG, KCNC4, CD86, RXRG, NDUFA9, ABHD2, KCND3, RNA5SP208, RPL3P4, SLC2A9, ETV5, ACTG1P13, SFMBT2, RNA5SP189, RPL21P102, MCPH1,
AARD, EIF2S2P7, COTL1, RNU7-51P, SLC9A9, BTBD16, DUXAP6, VANGL1, MMS22L, TSPAN9, CHRNB3, KHSRPP1, LRRC32, AK2, RPL21P55, LYPLAL1, LINC00938, MIR2113, RCN1, SIPA1L3, ARIH2P1, FBLIM1, SLC9A8, IL10, INPP5J,
LOC100507291, VAX2, ARAP2, AZIN2, PELATON, CCL2, HNF4A, WT1, HSPA9P2, LINC02911, IL12RB2, COL22A1, LINC00707, DNER, CD180, AK4P4, HNRNPA1L3, MIR548AD, DNAJA1P5, ZNF385D, ITSN1, HTR1E, MIX23P1, SLIT3, NAV2,
MGMT, ZMYM2, TMEM163, SNORD3P3, MIR31, DCDC1, SLC25A5P2, KLHL42, ACMSD, LOC102724382, ESRRG, ATP5MC2P1, GLI3, PCSK2, TNP1, CCL7, ARHGAP18, TTLL2, TMEM252, KIRREL3, NRDE2, CD207, RPL37P10, LOC102724957, LPL,
RAB38, SPCS3, VEGFC, PPM1A, PLSCR1, HNRNPKP4, DIAPH3-AS2, MYH2, MIR3610, MLANA, MPHOSPH6, NTM, ARMH4, LRRC3B, KIF26A, VDR, FLJ21408, HNRNPLL, LRRC58, SLC19A4P, DIRC3, IRX4-DT, CEP128, DAP, MIR205HG,
SLC9A4, SBF1P1, ADAMTS13, KRTAP8-1, MEAK7, SMIM19, VPS26C, CDH13, CRYGS, MAGI3, TGFB2, RNU7-82P, OTOS, RPL30P9, RIT2, TOMM40, MYO18B, COL11A1, CCSER1, FLNB, TRMT10A, MIR100, ME2P1, PCIF1, DPP10,
BCAT1, NKAIN2, MYH3, SPTLC2, NEURL1B, WSCD1, RPS11P1, ADARB2, CD5, HMGN2P30, TRK-TTT2-1, NSMCE1, TP63, PTDSS1, LINC01192, NMNAT3, CLEC16A, EBF1, FSTL1, TTC12, LOC101926982, TRA-TGC10-1, CTAGE12P, RNA5SP43, MIR4458,
NDUFA5P9, IRX2, RPSAP37, PRKAG2, HMGB1P22, ANO6, SLCO3A1, PID1, MYT1L, LINC01163, TCP1P1, AMT, PTHLH, CSMD1, ST6GALNAC2P1, SPRY4, SULT1C5P, MYOF, RPL22P7, EMSY, SPECC1L, LINC01134, KRTAP7-1, LSAMP-AS1, RPL26P26,
LINC02914, EXOC7P1, BZW1P2, NUFIP1P1, GPC1, BANK1, MTHFD2P1, ISCA1P6, UBXN2B, ULK4, SNTN, FAHD2P1, ZNRF3, ABCA13, SPECC1L-ADORA2A, NCAM1-AS1, IL23R, AJAP1, ZDHHC13, PPARG, CACFD1, RPL23AP38, PLD1
